# oxysterol binding

Organism: Aspergillus nidulans FGSC A4
Source: Gene Ontology annotations
Aspect: molecular function
Evidence codes: IBA biological aspect of ancestor

Binding to oxysterol, an oxidized form of cholesterol.

Genes annotated directly (1):
- ANIA_02877 (OSBP family protein): enables, IBA

Identifier: GO:0008142
Parent terms: is a sterol binding
